# AP1M2

Organism: Homo sapiens
Source: Enrichr library BioPlex 2017
Set type: proteins that physically interact with the named protein or belong to its complex
Resource: http://bioplex.hms.harvard.edu/

Genes (10):
- AFTPH (aftiphilin)
- AP1B1 (adaptor related protein complex 1 subunit beta 1)
- AP1G1 (adaptor related protein complex 1 subunit gamma 1)
- AP1G2 (adaptor related protein complex 1 subunit gamma 2)
- AP1S1 (adaptor related protein complex 1 subunit sigma 1)
- AP1S2 (adaptor related protein complex 1 subunit sigma 2)
- AP1S3 (adaptor related protein complex 1 subunit sigma 3)
- AP2B1 (adaptor related protein complex 2 subunit beta 1)
- HEATR5B (HEAT repeat containing 5B)
- TMF1 (TATA element modulatory factor 1)
